Organism: Homo sapiens
Source: HGNC gene groups

Members (6):
SIX1 SIX2 SIX3 SIX4 SIX5 SIX6

Gene group: SINE class homeoboxes (SIX)
Identifier: HGNC group 525
Parent terms: subgroup of Homeoboxes
